# P00009 Axon guidance mediated by netrin

Organism: Rattus norvegicus
Source: miEAA, miRWalk Pathways mature

microRNAs (1):
- rno-miR-384-5p
